Organism: Nakaseomyces glabratus CBS 138
Source: Gene Ontology annotations
Aspect: molecular function
Evidence codes: IEA electronic annotation

Genes annotated directly (2):
- CAGL0F05269g: enables, IEA
- CKB2 (casein kinase 2 regulatory subunit CKB2): enables, IEA

Further genes annotated to more specific terms (5):
- CAGL0C00495g
- CAGL0D02992g
- CAGL0D04620g
- CAGL0K05115g
- CAGL0K06369g

GO term: protein serine/threonine kinase activator activity
Binds to and increases the activity of a protein serine/threonine kinase.
Identifier: GO:0043539
Synonyms: protein ser/thr kinase activator activity
Parent terms: is a protein kinase activator activity
Child terms with annotated genes: cyclin-dependent protein serine/threonine kinase activator activity (5)
